GO term: ribonucleoside-diphosphate reductase complex
Species: Bos taurus
Database: Gene Ontology annotations
Description: An enzyme complex composed of 2-4 or more subunits, which usually contains nonheme iron and requires ATP for catalysis. Catalyzes the formation of 2'-deoxyribonucleoside diphosphate from ribonucleoside diphosphate, using either thioredoxin disulfide or glutaredoxin disulfide as an acceptor.
Identifier: GO:0005971
Synonyms: ribonucleotide reductase complex; RNR complex
Parent terms: is a oxidoreductase complex; part of cytosol
Aspect: cellular component
Evidence codes: IBA biological aspect of ancestor; IEA electronic annotation

Genes annotated directly (2):
- RRM1 (ribonucleotide reductase catalytic subunit M1): part of, IBA; IEA
- RRM2 (ribonucleotide reductase regulatory subunit M2): part of, IEA
